Organism: Rattus norvegicus
Source: miEAA, miRTarBase mature

microRNAs (2):
rno-miR-1-3p rno-miR-133a-3p

microRNA set: Hcn2
